RPL27A (Homo sapiens): relations recorded in MSigDB transcription factor motif sets

RPL27A has its expression controlled by ESRRA; JUN; LEF1; PAX3.